# Aortic Rupture

Organism: Homo sapiens
Source: DisGeNET, all sources
Class: Disease or Syndrome

Score 0.3 or more (5):
MMP9, FBN1, MMP2, ATP7A, VKORC1

Score below 0.1, mostly text-mined (17):
AGT, ANGPT2, APOE, VPS51, CSF3, CCN2, RCAN1, CXCL1, CXCR2, SMAD3, PLK1, PRKCB, MAPK3, STAT1, ADAMTS4, ADAMTS3, KLF15

UMLS: C0003496
